exon-exon junction subcomplex mago-y14
Sus scrofa, Gene Ontology annotations

Component of the core exon-exon-junction complex (EJC). Fairly conserved in eukaryotes; in Drosophila, consists of the Mago and Y14 (tsunagi) gene products. Important for coupling nuclear and cytoplasmic events in gene expression. Inhibits the ATPase activity of eIF4AIII (Q9VHS8) to ensure a stable association of the EJC core with the mRNA.

Identifier: GO:1990501
Synonyms: exon junction subcomplex MAGOH-Y14; MGN-RBM8A complex
Parent terms: is a exon-exon junction complex; is a ATPase inhibitor complex
Aspect: cellular component
Evidence codes: IBA biological aspect of ancestor; IEA electronic annotation

Genes annotated directly (4):
- A0A8W4FAS7: part of, IBA
- MAGOH (mago homolog, exon junction complex subunit): part of, IBA; IEA
- MAGOHB (mago homolog B, exon junction complex subunit): part of, IBA
- RBM8A (RNA binding motif protein 8A): part of, IEA
